Organism: Rattus norvegicus
Source: Gene Ontology annotations
Aspect: biological process
Evidence codes: ISO sequence orthology

Genes annotated directly (1):
- Trem2 (triggering receptor expressed on myeloid cells 2): involved in, ISO

Further genes annotated to more specific terms (7):
- Cx3cl1 (C-X3-C motif chemokine ligand 1)
- Ptger2 (prostaglandin E receptor 2)
- Ptgs2 (prostaglandin-endoperoxide synthase 2)
- Ar (androgen receptor)
- Lcn2 (lipocalin 2)
- Ptger4 (prostaglandin E receptor 4)
- Cx3cr1 (C-X3-C motif chemokine receptor 1)

GO term: regulation of hippocampal neuron apoptotic process
Any process that modulates the occurrence or rate of cell death by apoptotic process in hippocampal neurons.
Identifier: GO:0110089
Parent terms: is a regulation of neuron apoptotic process
Regulates: regulates hippocampal neuron apoptotic process
Child terms with annotated genes: positive regulation of hippocampal neuron apoptotic process (5); negative regulation of hippocampal neuron apoptotic process (4)
